# UGGGCGG

Organism: Homo sapiens
Source: miEAA, miRBase Seed family mature

microRNAs (1):
hsa-miR-1228-5p
